Organism: Gallus gallus
Source: Gene Ontology annotations
Aspect: biological process
Evidence codes: IEA electronic annotation

Genes annotated directly (2):
- CORO1B (coronin 1B): involved in, IEA
- SLIT2 (slit guidance ligand 2): involved in, IEA

GO term: negative regulation of smooth muscle cell chemotaxis
Any process that stops, prevents, or reduces the frequency, rate, or extent of smooth muscle cell chemotaxis.
Identifier: GO:0071672
Synonyms: down regulation of smooth muscle cell chemotaxis; down-regulation of smooth muscle cell chemotaxis; downregulation of smooth muscle cell chemotaxis
Parent terms: is a negative regulation of smooth muscle cell migration; is a negative regulation of chemotaxis; is a regulation of smooth muscle cell chemotaxis
Regulates: negatively regulates smooth muscle cell chemotaxis
